Organism: Mus musculus
Source: Gene Ontology annotations
Aspect: biological process
Evidence codes: IMP mutant phenotype

Genes annotated directly (2):
- Ndp (Norrie disease (pseudoglioma) (human)): acts upstream of or within, IMP PMID:28575130
- Vstm4 (V-set and transmembrane domain containing 4): acts upstream of or within, IMP PMID:31698979

GO term: retina blood vessel maintenance
A retina homeostatic process preventing the degeneration of a retina blood vessel.
Identifier: GO:0097601
Synonyms: maintenance of retina blood vessel; maintenance of retinal blood vessel
Parent terms: is a retina homeostasis
